Organism: Homo sapiens
Source: Harmonizome dataset Pathway Commons Protein-Protein Interactions
Set type: interacting protein
Association: protein-protein associations from low-throughput or high-throughput protein-protein interaction data
Measurement: association by data aggregation

Genes (379):
ACLY, AGO1, AGO3, AIMP1, AIMP2, ALYREF, ANP32A, ANP32B, ANXA5, API5, APP, ARHGEF2, ARNT, BCLAF1, BUD23, BUD31, BYSL, C1QBP, CAMK2G, CAPRIN1, CAPZA1, CAPZB, CCAR1, CELF2, CFAP410,
CHCHD2, CIRBP, CKAP5, CMAS, CPSF1, CPSF2, CPSF3, CPSF6, CPSF7, CSDE1, CSNK2A1, CSNK2A2, CSNK2B, CSTF2, DAP3, DARS1, DAZAP1, DBR1, DCAF1, DDA1, DDX1, DDX17, DDX21, DDX3X, DDX42,
DDX5, DDX55, DDX6, DHX15, DHX57, DHX8, DHX9, DIS3, DYNLL1, EEF1A2, EEF1E1, EHHADH, EIF3A, EIF3B, EIF3C, EIF3CL, EIF3D, EIF3E, EIF3F, EIF3G, EIF3H, EIF3I, EIF3K, EIF3L, EIF3M,
EIF4B, EIF4EBP3, EIF4G1, EIF4H, ELAVL1, EMG1, EPRS1, ERH, EWSR1, FAF1, FAM151B, FIP1L1, FNTA, FUBP1, FUS, FXR1, G3BP1, G3BP2, GAPDH, GEMIN5, GPC4, GTF2B, GTF2I, GTF3C3, H1-2,
H1-3, H2AJ, H2BC15, H2BC21, H4C6, HADHA, HADHB, HBA2, HDLBP, HMGB2, HNRNPA0, HNRNPA1, HNRNPA2B1, HNRNPA3, HNRNPAB, HNRNPD, HNRNPH1, HNRNPK, HNRNPL, HNRNPLL, HNRNPM, HNRNPR, HNRNPU, HSD17B4, HSPA1B,
HSPA6, HSPA8, HSPA9, HTATSF1, IARS1, IK, ILF2, ILF3, ITCH, KARS1, KCNAB2, KDM1A, KHDRBS1, KHSRP, KPNA2, LARP1, LARS1, LDHA, LDHB, LIG3, LRIF1, LRPPRC, LSM14A, LSM2, LSM3,
LSM6, LSM7, MAMDC2, MAP1S, MAP4, MARS1, MATR3, MCM3, MPO, MRPL12, MRPL17, MRPS22, MRPS23, MRPS28, MRPS35, MSH2, MTDH, MTHFD1, MTHFD1L, MYH10, MYL12A, NAA38, NAP1L1, NASP, NELFA,
NELFB, NELFCD, NELFE, NOB1, NONO, NPM1, NQO2, NSRP1, NUCLEOLIN, NUDT21, NXF1, OBSL1, PABPC1, PABPC4, PABPN1, PARP1, PCBP1, PCBP2, PDLIM1, PGGT1B, PNO1, POLD1, POLD2, POLD3, POLDIP2,
POLDIP3, POLR2C, POLR2H, PPP1CA, PPP1CB, PPP1CC, PRKDC, PRPF19, PRPF8, PRRC2A, PSPC1, PTBP1, PTBP3, PUF60, PUS7, PUS7L, QARS, RACK1, RARS1, RASAL3, RBM12, RBM15, RBM22, RBM26, RBM27,
RBM39, RBMX, RECQL, RFC1, RFC2, RFC3, RFC5, RNMT, RPL10, RPL10A, RPL11, RPL14, RPL17, RPL18, RPL18A, RPL22, RPL23, RPL23A, RPL24, RPL26, RPL27, RPL27A, RPL28, RPL29, RPL30,
RPL31, RPL32, RPL35, RPL36, RPL36A, RPL38, RPL4, RPL6, RPL7, RPL8, RPLP0, RPLP2, RPS10, RPS11, RPS12, RPS13, RPS14, RPS15A, RPS16, RPS18, RPS19, RPS2, RPS20, RPS23, RPS24,
RPS25, RPS26, RPS27L, RPS28, RPS29, RPS3, RPS3A, RPS4X, RPS5, RPS6, RPS7, RPS8, RPS9, RPSA, RTCB, RTRAF, S100A8, SART3, SERBP1, SET, SF3B1, SFPQ, SHMT2, SKIC3, SKIC8,
SLC25A4, SLIRP, SMAD6, SMURF2, SND1, SNRNP200, SNRNP70, SNRPA1, SNRPB2, SNRPD1, SNRPD2, SREK1, SRP14, SRP9, SRRT, SRSF1, SRSF11, SRSF2, SRSF3, SRSF5, SSB, STRAP, SUB1, SUPT5H, SYNCRIP,
TAF15, TARDBP, TCEAL1, THRAP3, TICAM2, TMED1, TMED10, TMED2, TMED7, TMED9, TNRC6B, TRIM11, TRIM25, TRIM28, TRMT112, TRMT2A, TRMT6, TRMT61A, TSLIG3A, TSLIG3B, TSR1, TUBA1A, TUBB, TUBB4B, TXN,
U2AF2, UBA52, UBB, UBC, UBE2O, UBR4, UBR5, UHRF1, USP10, USP11, USP34, USP39, USP7, USP9X, WDR5, WWP1, WWP2, XRCC5, XRCC6, XRN2, YBEY, YBX1, YBX3, YTHDF2, YTHDF3,
ZC3HAV1, ZMYND8, ZNF787, ZRANB2

Set: SUPT4H1
suppressor of Ty 4 homolog 1 (S. cerevisiae). This gene encodes the small subunit of DRB (5,6-dichloro-1-beta-d-ribofuranosylbenzimidazole) sensitivity-inducing factor (DSIF) complex, which regulates mRNA processing and transcription elongation by RNA polymerase II. The encoded protein is localized to the nucleus and interacts with the large subunit (SUPT5H) to form the DSIF complex. Related pseudogenes have been identified on chromosomes 2 and 12. Alternatively spliced transcript variants have been found for this gene. [provided by RefSeq, Nov 2012] (NCBI Entrez Gene Database, 6827)
Link: http://www.ncbi.nlm.nih.gov/gene/6827
